GO term: glutathione-regulated potassium exporter activity
Species: Escherichia coli K-12
Database: Gene Ontology annotations
Description: Enables the transfer of a solute or solutes from one side of a membrane to the other according to the reaction: K+(in) + H+(out) = K+(out) + H+(in), where glutathione maintains the closed state.
Identifier: GO:0015503
Parent terms: is a solute:potassium antiporter activity
Aspect: molecular function
Evidence codes: IEA electronic annotation; IMP mutant phenotype; NAS non-traceable author statement

Genes annotated directly (2):
- kefC (K(+) : H(+) antiporter KefC): enables, IMP PMID:2192231; IEA
- kefB (K(+) : H(+) antiporter KefB): enables, IEA

Complexes and other annotated entities (2):
- Glutathione-regulated potassium-efflux system KefB-KefG complex: enables, NAS PMID:9023177
- Glutathione-regulated potassium-efflux system KefC-KefF complex: enables, NAS PMID:21041667
